Relations of Homo sapiens LGALSL in curated interaction databases, through Pathway Commons

LGALSL interacts with ACD (IntAct/BioGRID) [PMID 21044950]; ADI1 (BioGRID) [PMID 33961781]; BCAR1 (BioGRID) [PMID 33001583]; CCR1 (BioGRID) [PMID 33961781]; DDIT4L (IntAct/BioGRID) [PMID 32296183]; ELAVL1 (BioGRID) [PMID 19322201]; FCF1 (IntAct/BioGRID) [PMID 28514442]; GALNT9 (BioGRID) [PMID 33961781]; LHX2 (IntAct/BioGRID) [PMID 32296183]; MAD1L1 (IntAct/BioGRID) [PMID 25416956, 32296183]; MGME1 (BioGRID) [PMID 35831314]; PCBP3 (BioGRID) [PMID 33961781]; PTBP3 (BioGRID) [PMID 35831314]; RNF123 (BioGRID) [PMID 29676528]; RPN2 (BioGRID) [PMID 36168628]; SCAF11 (BioGRID) [PMID 33961781]; SOX2 (BioGRID) [PMID 34732716]; SSUH2 (BioGRID) [PMID 33961781]; STX17 (BioGRID) [PMID 33961781]; TERF2IP (IntAct/BioGRID) [PMID 21044950]; TINF2 (IntAct/BioGRID) [PMID 21044950]; TRIM67 (BioGRID) [PMID 36215168]; ZC3HC1 (BioGRID) [PMID 33961781]; ZFAND6 (BioGRID) [PMID 35831314].